Organism: Arabidopsis thaliana
Source: Plant Cistrome DAP-seq (O'Malley et al. 2016) (part 1 of 2)
Assay: DAP-seq on native, methylated leaf genomic DNA
Peaks: 24762
Target rule: peak summit from 1,000 bp upstream to 200 bp downstream of the gene start

Genes with a peak near their start (6519):
3xHMG-box2, AACT1, AAE1, AAE14, AAO3, AAP1, AAP6, AAP8, AAPT1, AARE, AATP1, ABC1, ABCA10, ABCA11, ABCA2, ABCA6, ABCB11, ABCB13, ABCB15, ABCB23, ABCB6, ABCC12, ABCC4, ABCC8, ABCD1,
ABCF3, ABCG11, ABCG15, ABCG17, ABCG21, ABCG27, ABCG28, ABCG29, ABCG32, ABCG40, ABCG42, ABCG5, ABCG7, ABCI15, ABCI16, ABCI4, ABCI5, ABF2, ABF4, ABI2, ABI4, ABI5, ABIL3, ABIL4, ABO1,
ABO3, ABR1, ABS2, ACA.l, ACA3, ACA4, ACBP6, ACD5, ACD6, ACDO1, ACHT1, ACHT3, ACLB-2, ACR11, ACR5, ACR7, ACS10, ACS11, ACS5, ACS8, ACS9, ACT3, ACX1, ACX4, ADC2,
ADF11, ADF8, ADK1, ADL6, ADT1, AFB3, AFH1, AFH14, AFO, AFP1, AFR, AGB1, AGC1.7, AGD11, AGD13, AGD2, AGD8, AGD9, AGF1, AGL103, AGL104, AGL14, AGL15, AGL34, AGL49,
AGL50, AGL53, AGL54, AGL55, AGL56, AGL57, AGL65, AGL66, AGL67, AGL71, AGL78, AGL81, AGL82, AGL85, AGL89, AGL93, AGL99, AGO2, AGP1, AGP18, AGP23, AGP26, AGP4, AGP6, AGY1,
AHA10, AHL19, AHP5, AIB, AIG2L, AIP2, AK-HSDH II, AK-LYS1, AL2, AL5, AL6, AL7, ALA2, ALA3, AlaAT1, ALAAT2, ALB4, ALDH11A3, ALDH22A1, ALDH2B7, ALDH5F1, ALF4, ALG10, ALG3, ALL1,
AMK2, AMP1, AMS, AMSH1, AMT2, AMY1, AN, ANK1, ANNAT1, ANT1, ANX2, AO1, AOC3, AOP1, AOP3, AOX2, AP3, AP4.3A, APC1, APC2, APD1, APD4, APE1, APK2A, APK4,
APL1, APL3, APO2, APRL6, APRL7, APRR6, APS2, APS4, APT1, APT5, APX3, ARA-2, ARA1, ARA7, ARAD1, ARASP, ARF1, ARF10, ARF11, ARF18, ARF1A1C, ARF2, ARFD1B, ARI8, ARLA1A,
ARLA1B, ARO1, ARO3, ARP, ARP2, ARP4, ARP4A, ARP5, ARPC1A, ARR15, ARR3, ARR7, ArRABA1h, ASG4, ASG7, ASHR2, ASL15, ASL9, ASN1, ASN3, ASP2, ASP5, ASPG1, ASPGA1, At17.1,
AT1G01080, AT1G01210, AT1G01230, AT1G01240, AT1G01260, AT1G01305, AT1G01500, AT1G01630, AT1G01670, AT1G01730, AT1G01800, AT1G01810, AT1G01870, AT1G02060, AT1G02070, AT1G02210, AT1G02330, AT1G02380, AT1G02391, AT1G02420, AT1G02470, AT1G02490, AT1G02630, AT1G02650, AT1G02660,
AT1G02670, AT1G02740, AT1G02750, AT1G02816, AT1G02830, AT1G03070, AT1G03106, AT1G03220, AT1G03260, AT1G03270, AT1G03457, AT1G03510, AT1G03560, AT1G03650, AT1G03670, AT1G03730, AT1G03820, AT1G04140, AT1G04230, AT1G04300, AT1G04320, AT1G04330, AT1G04360, AT1G04380, AT1G04390,
AT1G04430, AT1G04470, AT1G04560, AT1G04680, AT1G04700, AT1G04770, AT1G04778, AT1G04800, AT1G04810, AT1G04900, AT1G05040, AT1G05070, AT1G05080, AT1G05085, AT1G05120, AT1G05150, AT1G05205, AT1G05340, AT1G05410, AT1G05430, AT1G05575, AT1G05577, AT1G05675, AT1G05840, AT1G05860,
AT1G05870, AT1G05894, AT1G05950, AT1G05960, AT1G05980, AT1G05990, AT1G06070, AT1G06120, AT1G06135, AT1G06137, AT1G06240, AT1G06250, AT1G06260, AT1G06265, AT1G06420, AT1G06470, AT1G06500, AT1G06510, AT1G06515, AT1G06645, AT1G06650, AT1G06710, AT1G06790, AT1G06830, AT1G06840,
AT1G06860, AT1G06900, AT1G06923, AT1G07020, AT1G07025, AT1G07270, AT1G07485, AT1G07710, AT1G07747, AT1G07820, AT1G07840, AT1G07985, AT1G08032, AT1G08035, AT1G08040, AT1G08120, AT1G08160, AT1G08165, AT1G08180, AT1G08240, AT1G08410, AT1G08440, AT1G08610, AT1G08890, AT1G08985,
AT1G09130, AT1G09200, AT1G09260, AT1G09310, AT1G09360, AT1G09390, AT1G09575, AT1G09600, AT1G09625, AT1G09640, AT1G09650, AT1G09665, AT1G09690, AT1G09750, AT1G09880, AT1G09890, AT1G09900, AT1G09910, AT1G09980, AT1G10000, AT1G10120, AT1G10180, AT1G10280, AT1G10300, AT1G10310,
AT1G10350, AT1G10585, AT1G10610, AT1G10657, AT1G10682, AT1G10747, AT1G10800, AT1G10980, AT1G11040, AT1G11050, AT1G11090, AT1G11125, AT1G11160, AT1G11175, AT1G11200, AT1G11210, AT1G11230, AT1G11270, AT1G11300, AT1G11370, AT1G11390, AT1G11440, AT1G11550, AT1G11560, AT1G11590,
AT1G11592, AT1G11608, AT1G11630, AT1G11640, AT1G11785, AT1G11800, AT1G11810, AT1G11915, AT1G11930, AT1G11940, AT1G11950, AT1G12030, AT1G12070, AT1G12120, AT1G12130, AT1G12150, AT1G12160, AT1G12230, AT1G12290, AT1G12330, AT1G12380, AT1G12400, AT1G12411, AT1G12620, AT1G12630,
AT1G12650, AT1G12660, AT1G12775, AT1G12870, AT1G12890, AT1G13050, AT1G13240, AT1G13310, AT1G13360, AT1G13380, AT1G13448, AT1G13460, AT1G13480, AT1G13485, AT1G13500, AT1G13530, AT1G13608, AT1G13609, AT1G13670, AT1G13780, AT1G13820, AT1G13880, AT1G13930, AT1G13970, AT1G14040,
AT1G14048, AT1G14060, AT1G14070, AT1G14130, AT1G14180, AT1G14185, AT1G14190, AT1G14270, AT1G14300, AT1G14450, AT1G14560, AT1G14570, AT1G14670, AT1G14680, AT1G14770, AT1G14810, AT1G14890, AT1G15045, AT1G15090, AT1G15120, AT1G15170, AT1G15240, AT1G15490, AT1G15590, AT1G15600,
AT1G15640, AT1G15790, AT1G15800, AT1G15810, AT1G15840, AT1G15970, AT1G16022, AT1G16080, AT1G16210, AT1G16220, AT1G16230, AT1G16320, AT1G16445, AT1G16489, AT1G16510, AT1G16515, AT1G16520, AT1G16570, AT1G16690, AT1G16740, AT1G16750, AT1G16760, AT1G16790, AT1G16800, AT1G16840,
AT1G16850, AT1G16858, AT1G16860, AT1G16870, AT1G16916, AT1G16950, AT1G17030, AT1G17147, AT1G17160, AT1G17232, AT1G17310, AT1G17340, AT1G17450, AT1G17540, AT1G17545, AT1G17620, AT1G17820, AT1G17830, AT1G17990, AT1G18020, AT1G18030, AT1G18090, AT1G18130, AT1G18180, AT1G18290,
AT1G18360, AT1G18460, AT1G18486, AT1G18490, AT1G18530, AT1G18700, AT1G18735, AT1G18745, AT1G18760, AT1G18830, AT1G18910, AT1G18950, AT1G18990, AT1G19025, AT1G19060, AT1G19070, AT1G19110, AT1G19115, AT1G19130, AT1G19210, AT1G19310, AT1G19376, AT1G19380, AT1G19390, AT1G19400,
AT1G19450, AT1G19460, AT1G19500, AT1G19530, AT1G19650, AT1G19660, AT1G19690, AT1G19710, AT1G19830, AT1G19860, AT1G19880, AT1G19960, AT1G20030, AT1G20150, AT1G20310, AT1G20370, AT1G20380, AT1G20490, AT1G20520, AT1G20550, AT1G20590, AT1G20600, AT1G20823, AT1G20880, AT1G20967,
AT1G20990, AT1G21010, AT1G21060, AT1G21070, AT1G21080, AT1G21245, AT1G21280, AT1G21326, AT1G21400, AT1G21420, AT1G21470, AT1G21480, AT1G21510, AT1G21580, AT1G21680, AT1G21740, AT1G21780, AT1G21790, AT1G21800, AT1G21925, AT1G21930, AT1G21975, AT1G21990, AT1G22000, AT1G22060,
AT1G22160, AT1G22290, AT1G22490, AT1G22510, AT1G22540, AT1G22600, AT1G22610, AT1G22670, AT1G22680, AT1G22690, AT1G22750, AT1G22790, AT1G22810, AT1G22830, AT1G22882, AT1G22890, AT1G22970, AT1G22980, AT1G23030, AT1G23037, AT1G23070, AT1G23074, AT1G23100, AT1G23130, AT1G23220,
AT1G23280, AT1G23300, AT1G23450, AT1G23510, AT1G23560, AT1G23724, AT1G23830, AT1G23850, AT1G24000, AT1G24095, AT1G24130, AT1G24256, AT1G24320, AT1G24330, AT1G24580, AT1G25422, AT1G25460, AT1G25510, AT1G25550, AT1G25988, AT1G26100, AT1G26170, AT1G26180, AT1G26200, AT1G26208,
AT1G26235, AT1G26250, AT1G26450, AT1G26460, AT1G26470, AT1G26490, AT1G26500, AT1G26520, AT1G26530, AT1G26640, AT1G26650, AT1G26720, AT1G26762, AT1G26890, AT1G26921, AT1G26940, AT1G26970, AT1G27120, AT1G27135, AT1G27150, AT1G27170, AT1G27190, AT1G27200, AT1G27213, AT1G27300,
AT1G27435, AT1G27470, AT1G27580, AT1G27590, AT1G27670, AT1G27690, AT1G27930, AT1G27990, AT1G28020, AT1G28030, AT1G28070, AT1G28135, AT1G28140, AT1G28240, AT1G28281, AT1G28306, AT1G28327, AT1G28500, AT1G28685, AT1G28690, AT1G28720, AT1G28815, AT1G28930, AT1G28980, AT1G28990,
AT1G29010, AT1G29020, AT1G29025, AT1G29030, AT1G29040, AT1G29041, AT1G29060, AT1G29070, AT1G29200, AT1G29210, AT1G29270, AT1G29350, AT1G29355, AT1G29418, AT1G29420, AT1G29430, AT1G29480, AT1G29490, AT1G29500, AT1G29530, AT1G29540, AT1G29660, AT1G29680, AT1G29720, AT1G29785,
AT1G29790, AT1G29951, AT1G29952, AT1G30080, AT1G30190, AT1G30240, AT1G30280, AT1G30350, AT1G30473, AT1G30515, AT1G30630, AT1G30640, AT1G30690, AT1G30750, AT1G30755, AT1G30760, AT1G30830, AT1G30860, AT1G30870, AT1G30910, AT1G31150, AT1G31163, AT1G31175, AT1G31250, AT1G31270,
AT1G31370, AT1G31390, AT1G31485, AT1G31490, AT1G31550, AT1G31790, AT1G31870, AT1G31875, AT1G31910, AT1G32120, AT1G32172, AT1G32220, AT1G32250, AT1G32280, AT1G32290, AT1G32337, AT1G32375, AT1G32385, AT1G32470, AT1G32583, AT1G32780, AT1G32880, AT1G32930, AT1G32950, AT1G33050,
AT1G33055, AT1G33170, AT1G33220, AT1G33230, AT1G33250, AT1G33265, AT1G33270, AT1G33360, AT1G33470, AT1G33475, AT1G33480, AT1G33590, AT1G33670, AT1G33680, AT1G33700, AT1G33811, AT1G33830, AT1G33870, AT1G33880, AT1G33950, AT1G34047, AT1G34070, AT1G34095, AT1G34110, AT1G34420,
AT1G34480, AT1G34500, AT1G34560, AT1G34570, AT1G34580, AT1G35210, AT1G35255, AT1G35461, AT1G35516, AT1G35614, AT1G35625, AT1G35710, AT1G36070, AT1G36150, AT1G36622, AT1G38065, AT1G40104, AT1G42680, AT1G42700, AT1G43020, AT1G43080, AT1G43090, AT1G43666, AT1G44085, AT1G44094,
AT1G44125, AT1G44414, AT1G44940, AT1G44970, AT1G45110, AT1G45215, AT1G45221, AT1G45223, AT1G45243, AT1G45248, AT1G45688, AT1G46840, AT1G47280, AT1G47310, AT1G47370, AT1G47495, AT1G47610, AT1G47780, AT1G47810, AT1G47820, AT1G47915, AT1G47920, AT1G48180, AT1G48210, AT1G48360,
AT1G48390, AT1G48400, AT1G48560, AT1G48590, AT1G48610, AT1G48640, AT1G48660, AT1G48745, AT1G48750, AT1G48780, AT1G48870, AT1G48970, AT1G48980, AT1G49032, AT1G49200, AT1G49210, AT1G49280, AT1G49380, AT1G49390, AT1G49405, AT1G49500, AT1G49570, AT1G49590, AT1G49610, AT1G49740,
AT1G49940, AT1G49975, AT1G50020, AT1G50060, AT1G50100, AT1G50110, AT1G50120, AT1G50180, AT1G50290, AT1G50400, AT1G50440, AT1G50530, AT1G50590, AT1G50659, AT1G50660, AT1G50691, AT1G50800, AT1G50820, AT1G51090, AT1G51120, AT1G51130, AT1G51250, AT1G51270, AT1G51300, AT1G51330,
AT1G51410, AT1G51540, AT1G51610, AT1G51650, AT1G51720, AT1G51790, AT1G51805, AT1G51910, AT1G51970, AT1G52100, AT1G52320, AT1G52370, AT1G52390, AT1G52450, AT1G52490, AT1G52550, AT1G52560, AT1G52640, AT1G52660, AT1G52680, AT1G52750, AT1G52780, AT1G52790, AT1G52800, AT1G52855,
AT1G52857, AT1G52910, AT1G53010, AT1G53025, AT1G53030, AT1G53200, AT1G53210, AT1G53220, AT1G53233, AT1G53340, AT1G53345, AT1G53400, AT1G53410, AT1G53530, AT1G53550, AT1G53560, AT1G53600, AT1G53640, AT1G53760, AT1G53790, AT1G53800, AT1G53815, AT1G53820, AT1G53880, AT1G53885,
AT1G53887, AT1G53900, AT1G53903, AT1G53930, AT1G53935, AT1G53950, AT1G53970, AT1G54095, AT1G54260, AT1G54355, AT1G54385, AT1G54410, AT1G54420, AT1G54440, AT1G54460, AT1G54610, AT1G54640, AT1G54770, AT1G54860, AT1G54870, AT1G54890, AT1G55070, AT1G55090, AT1G55160, AT1G55200,
AT1G55230, AT1G55240, AT1G55260, AT1G55340, AT1G55450, AT1G55460, AT1G55525, AT1G55530, AT1G55546, AT1G55630, AT1G55650, AT1G55660, AT1G55675, AT1G55700, AT1G55770, AT1G55930, AT1G55960, AT1G56030, AT1G56080, AT1G56230, AT1G56270, AT1G56290, AT1G56385, AT1G56400, AT1G56415,
AT1G56460, AT1G56500, AT1G56540, AT1G56660, AT1G56700, AT1G56730, AT1G57540, AT1G57590, AT1G57650, AT1G57730, AT1G57830, AT1G57850, AT1G57980, AT1G58007, AT1G58060, AT1G58070, AT1G58110, AT1G58220, AT1G58225, AT1G58235, AT1G58245, AT1G58320, AT1G58410, AT1G58420, AT1G58460,
AT1G58590, AT1G58725, AT1G58808, AT1G59171, AT1G59535, AT1G59690, AT1G60060, AT1G60110, AT1G60160, AT1G60340, AT1G60590, AT1G60680, AT1G60720, AT1G60820, AT1G60830, AT1G60910, AT1G61000, AT1G61030, AT1G61050, AT1G61060, AT1G61080, AT1G61100, AT1G61150, AT1G61170, AT1G61360,
AT1G61390, AT1G61400, AT1G61420, AT1G61475, AT1G61480, AT1G61540, AT1G61575, AT1G61660, AT1G61740, AT1G61770, AT1G61795, AT1G61860, AT1G61900, AT1G61960, AT1G61980, AT1G62000, AT1G62045, AT1G62050, AT1G62110, AT1G62170, AT1G62250, AT1G62370, AT1G62420, AT1G62421, AT1G62450,
AT1G62630, AT1G62975, AT1G63010, AT1G63060, AT1G63100, AT1G63230, AT1G63240, AT1G63310, AT1G63340, AT1G63470, AT1G63480, AT1G63510, AT1G63520, AT1G63560, AT1G63600, AT1G63720, AT1G63790, AT1G63810, AT1G63820, AT1G63830, AT1G63840, AT1G64100, AT1G64107, AT1G64180, AT1G64260,
AT1G64290, AT1G64320, AT1G64340, AT1G64405, AT1G64490, AT1G64540, AT1G64561, AT1G64580, AT1G64583, AT1G64590, AT1G64625, AT1G64760, AT1G64800, AT1G64850, AT1G64890, AT1G65000, AT1G65010, AT1G65020, AT1G65030, AT1G65050, AT1G65090, AT1G65210, AT1G65346, AT1G65810, AT1G65830,
AT1G65920, AT1G65950, AT1G66190, AT1G66210, AT1G66235, AT1G66245, AT1G66300, AT1G66310, AT1G66320, AT1G66345, AT1G66360, AT1G66460, AT1G66490, AT1G66500, AT1G66610, AT1G66630, AT1G66640, AT1G66830, AT1G66852, AT1G66910, AT1G66930, AT1G66940, AT1G67000, AT1G67105, AT1G67310,
AT1G67330, AT1G67390, AT1G67400, AT1G67420, AT1G67480, AT1G67570, AT1G67580, AT1G67590, AT1G67600, AT1G67623, AT1G67660, AT1G67750, AT1G67850, AT1G67856, AT1G67860, AT1G67900, AT1G68070, AT1G68080, AT1G68160, AT1G68185, AT1G68230, AT1G68250, AT1G68270, AT1G68410, AT1G68420,
AT1G68430, AT1G68440, AT1G68470, AT1G68568, AT1G68570, AT1G68630, AT1G68650, AT1G68710, AT1G68770, AT1G68850, AT1G68860, AT1G68862, AT1G68907, AT1G68945, AT1G68950, AT1G68960, AT1G68970, AT1G68980, AT1G69020, AT1G69160, AT1G69290, AT1G69340, AT1G69400, AT1G69420, AT1G69570,
AT1G69630, AT1G69760, AT1G69790, AT1G69890, AT1G69980, AT1G70040, AT1G70050, AT1G70100, AT1G70160, AT1G70250, AT1G70270, AT1G70430, AT1G70505, AT1G70550, AT1G70581, AT1G70630, AT1G70640, AT1G70680, AT1G70860, AT1G70880, AT1G70900, AT1G70960, AT1G70970, AT1G71000, AT1G71070,
AT1G71240, AT1G71250, AT1G71420, AT1G71430, AT1G71450, AT1G71500, AT1G71530, AT1G71680, AT1G71690, AT1G71691, AT1G71828, AT1G71866, AT1G71970, AT1G72125, AT1G72130, AT1G72141, AT1G72220, AT1G72240, AT1G72270, AT1G72420, AT1G72430, AT1G72480, AT1G72540, AT1G72550, AT1G72620,
AT1G72640, AT1G72700, AT1G72720, AT1G72760, AT1G72810, AT1G72820, AT1G72840, AT1G72880, AT1G72890, AT1G72900, AT1G72910, AT1G72950, AT1G73066, AT1G73170, AT1G73230, AT1G73470, AT1G73480, AT1G73530, AT1G73610, AT1G73650, AT1G73740, AT1G73810, AT1G73885, AT1G73900, AT1G74010,
AT1G74250, AT1G74280, AT1G74290, AT1G74300, AT1G74370, AT1G74390, AT1G74400, AT1G74453, AT1G74456, AT1G74458, AT1G74530, AT1G74545, AT1G74680, AT1G74790, AT1G74830, AT1G74910, AT1G75050, AT1G75090, AT1G75170, AT1G75180, AT1G75190, AT1G75260, AT1G75300, AT1G75360, AT1G75560,
AT1G75570, AT1G75650, AT1G75670, AT1G75880, AT1G75890, AT1G75891, AT1G75900, AT1G76050, AT1G76065, AT1G76110, AT1G76170, AT1G76185, AT1G76190, AT1G76220, AT1G76270, AT1G76380, AT1G76460, AT1G76470, AT1G76600, AT1G76630, AT1G76640, AT1G76660, AT1G76870, AT1G76878, AT1G76892,
AT1G76940, AT1G77010, AT1G77020, AT1G77040, AT1G77122, AT1G77200, AT1G77250, AT1G77290, AT1G77310, AT1G77340, AT1G77350, AT1G77525, AT1G77610, AT1G77655, AT1G77680, AT1G77746, AT1G77780, AT1G77840, AT1G77855, AT1G77880, AT1G77885, AT1G77910, AT1G77930, AT1G77932, AT1G77940,
AT1G78010, AT1G78020, AT1G78030, AT1G78060, AT1G78070, AT1G78265, AT1G78470, AT1G78480, AT1G78620, At1g78690p, AT1G78750, AT1G78780, AT1G78865, AT1G78910, AT1G78922, AT1G78990, AT1G79020, AT1G79160, AT1G79170, AT1G79260, AT1G79420, AT1G79600, AT1G79660, AT1G79710, AT1G79770,
AT1G79870, AT1G79910, AT1G79915, AT1G80130, AT1G80133, AT1G80200, AT1G80245, AT1G80280, AT1G80290, AT1G80380, AT1G80530, AT1G80570, AT1G80580, AT1G80630, AT1G80640, AT1G80750, AT1G80850, AT1G80870, AT1G80930, AT1G80940, AT1G80990, AT2G01021, AT2G01023, AT2G01070, AT2G01080,
AT2G01360, AT2G01440, AT2G01480, AT2G01720, AT2G01755, AT2G02023, AT2G02026, AT2G02030, AT2G02050, AT2G02061, AT2G02515, AT2G02570, AT2G02600, AT2G02690, AT2G02730, AT2G02780, AT2G02835, AT2G02880, AT2G02890, AT2G02960, AT2G03240, AT2G03360, AT2G03370, AT2G03380, AT2G03420,
AT2G03490, AT2G03640, AT2G03750, AT2G03790, AT2G03913, AT2G04031, AT2G04046, AT2G04070, AT2G04080, AT2G04090, AT2G04235, AT2G04480, AT2G04495, AT2G04650, AT2G04750, AT2G04800, AT2G04810, AT2G04840, AT2G05140, AT2G05260, AT2G05320, AT2G05430, AT2G05518, AT2G05580, AT2G05600,
AT2G05810, AT2G05920, AT2G06906, AT2G07360, AT2G07521, AT2G07669, AT2G07672, AT2G07673, AT2G07676, AT2G07678, AT2G07687, AT2G07691, AT2G07695, AT2G07702, AT2G07706, AT2G07707, AT2G07708, AT2G07718, AT2G07719, AT2G07728, AT2G07734, AT2G07738, AT2G07742, AT2G07748, AT2G07758,
AT2G07759, AT2G07763, AT2G07764, AT2G07766, AT2G07768, AT2G07772, AT2G07774, AT2G07775, AT2G07776, AT2G07792, AT2G07793, AT2G07794, AT2G07798, AT2G07820, AT2G07981, AT2G08986, AT2G09838, AT2G10014, AT2G10560, AT2G11891, AT2G11910, AT2G12400, AT2G12905, AT2G13126, AT2G13840,
AT2G14045, AT2G14115, AT2G14288, AT2G14289, AT2G14290, AT2G14500, AT2G14760, AT2G14810, AT2G14846, AT2G14878, AT2G14910, AT2G15020, AT2G15130, AT2G15280, AT2G15320, AT2G15345, AT2G15440, AT2G15590, AT2G15640, AT2G15900, AT2G16210, AT2G16270, AT2G16340, AT2G16360, AT2G16405,
AT2G16520, AT2G16586, AT2G16595, AT2G16660, AT2G16800, AT2G16810, AT2G17000, AT2G17043, AT2G17050, AT2G17055, AT2G17150, AT2G17160, AT2G17210, AT2G17295, AT2G17556, AT2G17630, AT2G17710, AT2G17785, AT2G17845, AT2G17975, AT2G18100, AT2G18240, AT2G18270, AT2G18340, AT2G18465,
AT2G18530, AT2G18560, AT2G18570, AT2G18670, AT2G18680, AT2G18690, AT2G18720, AT2G18721, AT2G18735, AT2G18740, AT2G18750, AT2G18780, AT2G18910, AT2G18938, AT2G19000, AT2G19010, AT2G19050, AT2G19090, AT2G19146, AT2G19210, AT2G19230, AT2G19260, AT2G19300, AT2G19350, AT2G19385,
AT2G19680, AT2G19790, AT2G19920, AT2G19930, AT2G19940, AT2G19970, AT2G19980, AT2G20060, AT2G20142, AT2G20270, AT2G20280, AT2G20362, AT2G20465, AT2G20495, AT2G20590, AT2G20616, AT2G20618, AT2G20635, AT2G20723, AT2G20725, AT2G20820, AT2G20930, AT2G20940, AT2G20950, AT2G21040,
AT2G21160, AT2G21200, AT2G21237, AT2G21250, AT2G21350, AT2G21360, AT2G21430, AT2G21480, AT2G21500, AT2G21510, AT2G21630, AT2G21820, AT2G21830, AT2G22088, AT2G22145, AT2G22270, AT2G22280, AT2G22425, AT2G22426, AT2G22520, AT2G22610, AT2G22620, AT2G22760, AT2G22795, AT2G22820,
AT2G22821, AT2G22900, AT2G23118, AT2G23120, AT2G23142, AT2G23148, AT2G23171, AT2G23230, AT2G23348, AT2G23400, AT2G23690, AT2G23700, AT2G23940, AT2G23945, AT2G24020, AT2G24030, AT2G24170, AT2G24230, AT2G24330, AT2G24400, AT2G24410, AT2G24420, AT2G24530, AT2G24545, AT2G24550,
AT2G24560, AT2G24592, AT2G24615, AT2G24670, AT2G24690, AT2G24692, AT2G24693, AT2G24800, AT2G24810, AT2G24880, AT2G25010, AT2G25050, AT2G25052, AT2G25130, AT2G25185, AT2G25200, AT2G25260, AT2G25355, AT2G25420, AT2G25430, AT2G25460, AT2G25530, AT2G25565, AT2G25570, AT2G25590,
AT2G25625, AT2G25650, AT2G25730, AT2G25735, AT2G25737, AT2G25964, AT2G26030, AT2G26110, AT2G26200, AT2G26355, AT2G26380, AT2G26730, AT2G27080, AT2G27430, AT2G27580, AT2G27630, AT2G27670, AT2G27830, AT2G27930, AT2G27980, AT2G28020, AT2G28120, AT2G28230, AT2G28240, AT2G28430,
AT2G28440, AT2G28450, AT2G28460, AT2G28720, AT2G28780, AT2G28790, AT2G28970, AT2G28990, AT2G29060, AT2G29300, AT2G29310, AT2G29320, AT2G29340, AT2G29520, AT2G29620, AT2G29790, AT2G30160, AT2G30180, AT2G30310, AT2G30530, AT2G30550, AT2G30630, AT2G30830, AT2G30840, AT2G31005,
AT2G31010, AT2G31150, AT2G31210, AT2G31240, AT2G31335, AT2G31440, AT2G31580, AT2G31585, AT2G31620, AT2G31710, AT2G31920, AT2G31930, AT2G31990, AT2G32000, AT2G32020, AT2G32090, AT2G32140, AT2G32170, AT2G32415, AT2G32450, AT2G32487, AT2G32550, AT2G32630, AT2G32640, AT2G32645,
AT2G32850, AT2G32870, AT2G32905, AT2G32910, AT2G32970, AT2G33000, AT2G33051, AT2G33200, AT2G33260, AT2G33280, AT2G33420, AT2G33440, AT2G33520, AT2G33710, AT2G33730, AT2G33760, AT2G33850, AT2G33890, AT2G34010, AT2G34050, AT2G34060, AT2G34080, AT2G34186, AT2G34190, AT2G34230,
AT2G34250, AT2G34300, AT2G34310, AT2G34370, AT2G34380, AT2G34670, AT2G34750, AT2G34910, AT2G34985, AT2G35070, AT2G35208, AT2G35220, AT2G35380, AT2G35736, AT2G35765, AT2G35850, AT2G35970, AT2G36026, AT2G36180, AT2G36200, AT2G36255, AT2G36260, AT2G36290, AT2G36295, AT2G36320,
AT2G36370, AT2G36410, AT2G36480, AT2G36570, AT2G36600, AT2G36630, AT2G36632, AT2G36650, AT2G36695, AT2G36860, AT2G36881, AT2G36895, AT2G37020, AT2G37035, AT2G37100, AT2G37120, AT2G37140, AT2G37190, AT2G37200, AT2G37220, AT2G37290, AT2G37310, AT2G37320, AT2G37420, AT2G37510,
AT2G37540, AT2G37555, AT2G37730, AT2G37810, AT2G37820, AT2G37980, AT2G38000, AT2G38152, AT2G38240, AT2G38300, AT2G38350, AT2G38370, AT2G38380, AT2G38390, AT2G38465, AT2G38544, AT2G38550, AT2G38600, AT2G38710, AT2G38740, AT2G38870, AT2G38995, AT2G39130, AT2G39170, AT2G39260,
AT2G39270, AT2G39360, AT2G39415, AT2G39420, AT2G39620, AT2G39640, AT2G39670, AT2G39851, AT2G39865, AT2G39920, AT2G39980, AT2G40004, AT2G40070, AT2G40085, AT2G40113, AT2G40116, AT2G40130, AT2G40233, AT2G40280, AT2G40290, AT2G40600, AT2G40700, AT2G40710, AT2G40800, AT2G40815,
AT2G40925, AT2G40990, AT2G41000, AT2G41231, AT2G41360, AT2G41415, AT2G41705, AT2G41730, AT2G41750, AT2G41760, AT2G41800, AT2G41810, AT2G41820, AT2G41870, AT2G41910, AT2G42005, AT2G42110, AT2G42140, AT2G42220, AT2G42270, AT2G42290, AT2G42300, AT2G42320, AT2G42330, AT2G42395,
AT2G42420, AT2G42425, AT2G42520, AT2G42550, AT2G42660, AT2G42670, AT2G42710, AT2G42860, AT2G42920, AT2G42955, AT2G42960, AT2G43110, AT2G43160, AT2G43200, AT2G43270, AT2G43280, AT2G43300, AT2G43310, AT2G43320, AT2G43370, AT2G43390, AT2G43620, AT2G43630, AT2G43640, AT2G43700,
AT2G43720, AT2G43850, AT2G43945, AT2G43960, AT2G44120, AT2G44195, AT2G44230, AT2G44300, AT2G44304, AT2G44340, AT2G44390, AT2G44400, AT2G44420, AT2G44510, AT2G44525, AT2G44578, AT2G44580, AT2G44581, AT2G44660, AT2G44700, AT2G44710, AT2G44798, AT2G44830, AT2G44860, AT2G44870,
AT2G44940, AT2G45020, AT2G45120, AT2G45135, AT2G45161, AT2G45300, AT2G45360, AT2G45403, AT2G45590, AT2G45600, AT2G45685, AT2G45700, AT2G45710, AT2G45730, AT2G45810, AT2G45910, AT2G45930, AT2G45990, AT2G46060, AT2G46120, AT2G46190, AT2G46250, AT2G46290, AT2G46320, AT2G46494,
AT2G46495, AT2G46520, AT2G46567, AT2G46640, AT2G46662, AT2G46810, AT2G46930, AT2G47120, AT2G47200, AT2G47210, AT2G47250, AT2G47390, AT2G47410, AT2G47530, AT2G47630, AT2G47660, AT2G47830, AT2G47844, AT2G47850, AT2G47870, AT2G47890, AT2G47895, AT2G47950, AT2G47970, AT2G48060,
AT2G48121, AT3G01010, AT3G01015, AT3G01085, AT3G01130, AT3G01142, AT3G01310, AT3G01327, AT3G01329, AT3G01345, AT3G01400, AT3G01660, AT3G01690, AT3G01810, AT3G01930, AT3G02100, AT3G02125, AT3G02250, AT3G02270, AT3G02280, AT3G02290, AT3G02335, AT3G02340, AT3G02360, AT3G02370,
AT3G02390, AT3G02420, AT3G02430, AT3G02590, AT3G02640, AT3G02645, AT3G02740, AT3G02832, AT3G02880, AT3G03240, AT3G03500, AT3G03610, AT3G03847, AT3G03870, AT3G03880, AT3G03890, AT3G03920, AT3G03960, AT3G03990, AT3G04040, AT3G04050, AT3G04130, AT3G04200, AT3G04250, AT3G04270,
AT3G04320, AT3G04490, AT3G04732, AT3G04850, AT3G04854, AT3G04855, AT3G04860, AT3G04890, AT3G04920, AT3G04930, AT3G05180, AT3G05190, AT3G05510, AT3G05550, AT3G05560, AT3G05620, AT3G05675, AT3G05700, AT3G05860, AT3G05980, AT3G06035, AT3G06070, AT3G06270, AT3G06330, AT3G06410,
AT3G06435, AT3G06470, AT3G06640, AT3G06670, AT3G06690, AT3G06700, AT3G06778, AT3G06780, AT3G06830, AT3G06870, AT3G07000, AT3G07080, AT3G07150, AT3G07200, AT3G07210, AT3G07250, AT3G07260, AT3G07290, AT3G07340, AT3G07400, AT3G07450, AT3G07460, AT3G07522, AT3G07570, AT3G07600,
AT3G07690, AT3G07790, AT3G07840, AT3G07900, AT3G07940, AT3G08520, AT3G08570, AT3G08650, AT3G08670, AT3G08910, AT3G08920, AT3G08980, AT3G09100, AT3G09190, AT3G09280, AT3G09330, AT3G09405, AT3G09540, AT3G09550, AT3G09580, AT3G09590, AT3G09680, AT3G09735, AT3G09970, AT3G10030,
AT3G10035, AT3G10060, AT3G10470, AT3G10750, AT3G10770, AT3G10780, AT3G10840, AT3G10845, AT3G11100, AT3G11150, AT3G11210, AT3G11310, AT3G11350, AT3G11405, AT3G11470, AT3G11720, AT3G11745, AT3G12020, AT3G12030, AT3G12385, AT3G12390, AT3G12585, AT3G12640, AT3G12685, AT3G12775,
AT3G12840, AT3G12870, AT3G12950, AT3G12970, AT3G12977, AT3G13140, AT3G13180, AT3G13223, AT3G13224, AT3G13227, AT3G13340, AT3G13680, AT3G13686, AT3G13770, AT3G13780, AT3G13830, AT3G13845, AT3G13980, AT3G13990, AT3G14100, AT3G14140, AT3G14160, AT3G14220, AT3G14280, AT3G14330,
AT3G14390, AT3G14470, AT3G14595, AT3G14600, AT3G14740, AT3G14820, AT3G14890, AT3G14970, AT3G15140, AT3G15160, AT3G15200, AT3G15280, AT3G15290, AT3G15351, AT3G15356, AT3G15359, AT3G15395, AT3G15410, AT3G15520, AT3G15534, AT3G15548, AT3G15578, AT3G15610, AT3G15670, AT3G15680,
AT3G15710, AT3G15870, AT3G15890, AT3G15940, AT3G16117, AT3G16120, AT3G16175, AT3G16210, AT3G16230, AT3G16280, AT3G16610, AT3G16780, AT3G16851, AT3G16895, AT3G16940, AT3G17070, AT3G17090, AT3G17120, AT3G17190, AT3G17340, AT3G17400, AT3G17530, AT3G17640, AT3G17675, AT3G17720,
AT3G17890, AT3G17920, AT3G17940, AT3G18150, AT3G18170, AT3G18230, AT3G18420, AT3G18450, AT3G18510, AT3G18530, AT3G18800, AT3G18815, AT3G18840, AT3G18952, AT3G19100, AT3G19120, AT3G19200, AT3G19230, AT3G19235, AT3G19240, AT3G19400, AT3G19470, AT3G19508, AT3G19540, AT3G19560,
AT3G19595, AT3G19780, AT3G19920, AT3G19940, AT3G19990, AT3G20180, AT3G20365, AT3G20390, AT3G20395, AT3G20490, AT3G20555, AT3G20850, AT3G20966, AT3G21210, AT3G21310, AT3G21360, AT3G21371, AT3G21380, AT3G21400, AT3G21450, AT3G21490, AT3G21600, AT3G21650, AT3G21670, AT3G21690,
AT3G21710, AT3G21900, AT3G21945, AT3G21990, AT3G22050, AT3G22072, AT3G22100, AT3G22142, AT3G22220, AT3G22450, AT3G22510, AT3G22700, AT3G22770, AT3G22961, AT3G23160, AT3G23172, AT3G23360, AT3G23370, AT3G23570, AT3G23600, AT3G23740, AT3G23900, AT3G23930, AT3G24000, AT3G24150,
AT3G24180, AT3G24200, AT3G24255, AT3G24332, AT3G24518, AT3G24710, AT3G24820, AT3G24870, AT3G25030, AT3G25080, AT3G25545, AT3G25570, AT3G25572, AT3G25573, AT3G25590, AT3G25597, AT3G25640, AT3G25715, AT3G25716, AT3G25810, AT3G25870, AT3G25930, AT3G25940, AT3G26080, AT3G26380,
AT3G26440, AT3G26540, AT3G26700, AT3G26730, AT3G26750, AT3G26782, AT3G26870, AT3G26890, AT3G27025, AT3G27030, AT3G27240, AT3G27320, AT3G27325, AT3G27360, AT3G27470, AT3G27480, AT3G27835, AT3G27870, AT3G27884, AT3G28040, AT3G28193, AT3G28216, AT3G28220, AT3G28260, AT3G28420,
AT3G28540, AT3G28600, AT3G28610, AT3G28630, AT3G28715, AT3G28760, AT3G28980, AT3G29010, AT3G29152, AT3G29305, AT3G29310, AT3G29330, AT3G29410, AT3G29630, AT3G29633, AT3G30300, AT3G30580, AT3G30770, AT3G30841, AT3G31401, AT3G32030, AT3G32036, AT3G32980, AT3G36659, AT3G41761,
AT3G41979, AT3G42180, AT3G42550, AT3G42570, AT3G43110, AT3G43230, AT3G43400, AT3G43970, AT3G44230, AT3G44280, AT3G44380, AT3G44450, AT3G44570, AT3G44620, AT3G44700, AT3G44765, AT3G44785, AT3G44810, AT3G44840, AT3G44980, AT3G45030, AT3G45070, AT3G45093, AT3G45252, AT3G45440,
AT3G45670, AT3G45700, AT3G45720, AT3G45760, AT3G45930, AT3G45965, AT3G45990, AT3G46320, AT3G46350, AT3G46360, AT3G46420, AT3G46500, AT3G46585, AT3G46600, AT3G46610, AT3G46750, AT3G46760, AT3G46840, AT3G46850, AT3G47030, AT3G47050, AT3G47160, AT3G47170, AT3G47200, AT3G47295,
AT3G47341, AT3G47400, AT3G47540, AT3G47940, AT3G48020, AT3G48060, AT3G48200, AT3G48205, AT3G48210, AT3G48220, AT3G48230, AT3G48550, AT3G48600, AT3G48830, AT3G48900, AT3G49051, AT3G49070, AT3G49142, AT3G49150, AT3G49160, AT3G49340, AT3G49350, AT3G49440, AT3G49551, AT3G49770,
AT3G49800, AT3G49830, AT3G49840, AT3G49900, AT3G49980, AT3G50120, AT3G50123, AT3G50150, AT3G50230, AT3G50280, AT3G50290, AT3G50420, AT3G50550, AT3G50560, AT3G50650, AT3G50651, AT3G50682, AT3G50695, AT3G50800, AT3G50825, AT3G50840, AT3G50900, AT3G51000, AT3G51090, AT3G51180,
AT3G51200, AT3G51238, AT3G51265, AT3G51270, AT3G51290, AT3G51390, AT3G51410, AT3G51470, AT3G51660, AT3G51750, AT3G51915, AT3G52060, AT3G52070, AT3G52285, AT3G52302, AT3G52320, AT3G52390, AT3G52460, AT3G52500, AT3G52742, AT3G52748, AT3G52860, AT3G52870, AT3G52905, AT3G52980,
AT3G53070, AT3G53235, AT3G53294, AT3G53360, AT3G53380, AT3G53390, AT3G53400, AT3G53402, AT3G53550, AT3G53600, AT3G53740, AT3G53820, AT3G53830, AT3G53940, AT3G53990, AT3G54470, AT3G54630, AT3G54730, AT3G54750, AT3G54910, AT3G55350, AT3G55470, AT3G55540, AT3G55640, AT3G55700,
AT3G55720, AT3G55900, AT3G55930, AT3G55940, AT3G56390, AT3G56410, AT3G56720, AT3G56740, AT3G56780, AT3G56790, AT3G56820, AT3G56840, AT3G57020, AT3G57072, AT3G57250, AT3G57340, AT3G57480, AT3G57580, AT3G57640, AT3G57710, AT3G57720, AT3G57750, AT3G57760, AT3G57780, AT3G57810,
AT3G57830, AT3G57980, AT3G58080, AT3G58193, AT3G58196, AT3G58210, AT3G58280, AT3G58540, AT3G58550, AT3G58580, AT3G58670, AT3G58676, AT3G58700, AT3G58800, AT3G58820, AT3G58900, AT3G58940, AT3G59052, AT3G59070, AT3G59250, AT3G59260, AT3G59310, AT3G59330, AT3G59340, AT3G59350,
AT3G59390, AT3G59455, AT3G59590, AT3G59765, AT3G59830, AT3G59890, AT3G59923, AT3G59940, AT3G60040, AT3G60050, AT3G60060, AT3G60090, AT3G60260, AT3G60318, AT3G60328, AT3G60450, AT3G60710, AT3G60760, AT3G60966, AT3G61170, AT3G61180, AT3G61200, AT3G61210, AT3G61260, AT3G61389,
AT3G61390, AT3G61410, AT3G61420, AT3G61540, AT3G61560, AT3G61720, AT3G61750, AT3G61755, AT3G61826, AT3G61827, AT3G61829, AT3G61950, AT3G62070, AT3G62110, AT3G62240, AT3G62330, AT3G62510, AT3G62580, AT3G62620, AT3G62710, AT3G62960, AT3G63003, AT3G63006, AT3G63290, AT3G63360,
AT3G63450, AT3G63480, AT3G63510, AT3G63540, AT4G00040, AT4G00160, AT4G00232, AT4G00234, AT4G00238, AT4G00320, AT4G00342, AT4G00350, AT4G00500, AT4G00520, AT4G00560, AT4G00580, AT4G00670, AT4G00840, AT4G00870, AT4G00975, AT4G01090, AT4G01110, AT4G01130, AT4G01180, AT4G01210,
AT4G01245, AT4G01260, AT4G01280, AT4G01390, AT4G01400, AT4G01410, AT4G01640, AT4G01780, AT4G01810, AT4G01897, AT4G01960, AT4G02040, AT4G02110, AT4G02190, AT4G02370, AT4G02410, AT4G02420, AT4G02485, AT4G02530, AT4G02655, AT4G02800, AT4G02850, AT4G02950, AT4G03010, AT4G03020,
AT4G03113, AT4G03120, AT4G03140, AT4G03230, AT4G03295, AT4G03298, AT4G03340, AT4G03460, AT4G03480, AT4G03505, AT4G03630, AT4G03827, AT4G03935, AT4G04260, AT4G04315, AT4G04340, AT4G04460, AT4G04760, AT4G04790, AT4G04940, AT4G05430, AT4G05470, AT4G05490, AT4G06534, AT4G07666,
AT4G08028, AT4G08039, AT4G08170, AT4G08250, AT4G08280, AT4G08345, AT4G08580, AT4G08867, AT4G08960, AT4G09060, AT4G09100, AT4G09110, AT4G09120, AT4G09130, AT4G09340, AT4G09430, AT4G09432, AT4G09440, AT4G09450, AT4G09462, AT4G09520, AT4G09560, AT4G09750, AT4G09760, AT4G09840,
AT4G09850, AT4G09890, AT4G09920, AT4G10000, AT4G10010, AT4G10030, AT4G10110, AT4G10112, AT4G10160, AT4G10260, AT4G10265, AT4G10270, AT4G10290, AT4G10400, AT4G10410, AT4G10465, AT4G10490, AT4G10500, AT4G10550, AT4G10620, AT4G10880, AT4G10910, AT4G10940, AT4G11040, AT4G11190,
AT4G11213, AT4G11216, AT4G11300, AT4G11320, AT4G11340, AT4G11450, AT4G11540, AT4G11745, AT4G11770, AT4G11876, AT4G11900, AT4G12005, AT4G12115, AT4G12150, AT4G12170, AT4G12190, AT4G12270, AT4G12280, AT4G12370, AT4G12680, AT4G12690, AT4G12700, AT4G12731, AT4G12735, AT4G12740,
AT4G12820, AT4G12825, AT4G12840, AT4G12850, AT4G12870, AT4G13040, AT4G13050, AT4G13070, AT4G13100, AT4G13110, AT4G13130, AT4G13150, AT4G13170, AT4G13180, AT4G13190, AT4G13230, AT4G13320, AT4G13400, AT4G13495, AT4G13540, AT4G13572, AT4G13590, AT4G13630, AT4G13780, AT4G13800,
AT4G13820, AT4G13840, AT4G13990, AT4G14000, AT4G14100, AT4G14103, AT4G14165, AT4G14230, AT4G14240, AT4G14272, AT4G14276, AT4G14280, AT4G14290, AT4G14300, AT4G14380, AT4G14420, AT4G14615, AT4G14650, AT4G14695, AT4G14720, AT4G14815, AT4G14819, AT4G14905, AT4G14920, AT4G15010,
AT4G15053, AT4G15120, AT4G15260, AT4G15450, AT4G15520, AT4G15545, AT4G15563, AT4G15640, AT4G15650, AT4G16024, AT4G16080, AT4G16100, AT4G16105, AT4G16140, AT4G16180, AT4G16190, AT4G16220, AT4G16260, AT4G16270, AT4G16400, AT4G16550, AT4G16630, AT4G16650, AT4G16660, AT4G16710,
AT4G16720, AT4G16745, AT4G16750, AT4G16800, AT4G16835, AT4G16850, AT4G16855, AT4G16880, AT4G16940, AT4G16970, AT4G16980, AT4G17000, AT4G17098, AT4G17180, AT4G17210, AT4G17215, AT4G17260, AT4G17350, AT4G17410, AT4G17420, AT4G17430, AT4G17453, AT4G17470, AT4G17480, AT4G17560,
AT4G17565, AT4G17580, AT4G17585, AT4G17610, AT4G17612, AT4G17650, AT4G17660, AT4G17700, AT4G17718, AT4G17740, AT4G17860, AT4G18000, AT4G18030, AT4G18280, AT4G18395, AT4G18422, AT4G18520, AT4G18530, AT4G18593, AT4G18660, AT4G18670, AT4G18680, AT4G18690, AT4G18870, AT4G18950

Regulon: ZmARF5 binding targets
Family: ARF
GEO sample: GSM1925000
